# hsa-miR-3913-3p

Organism: Homo sapiens
Source: Harmonizome dataset TargetScan Predicted Conserved microRNA Targets
Set type: microRNA
Association: target gene-microRNA associations predicted using conserved miRNA seed sequences
Measurement: association by computational motif search

Genes (230):
SLC7A11 HS6ST3 ANKRD49 PNISR PARM1 UPF3B ETNK1 TLE4 CDK1 UBE2I RIPK4 EMC7 ACKR4 ITPK1 FBXO40 NRIP1 KBTBD8 PPP1CB PAX3 NFIL3 FZD3 KRT7 ZNF639 B4GALT3 SRSF1
LNPK ANKRD28 MIER3 NTRK3 RBM12B ZNF24 SEMA6A NUFIP2 PKP1 MTPAP PAK5 ZNF618 TPT1 IRAG1 PKIA TTN VCPIP1 FAM117B NOTCH2 CCDC71L NCOA5 SEC22C LURAP1 CD1C PTPN1
RAN RAPGEF2 LANCL1 SMAD2 SEPSECS ZNF410 CWC25 ZNF22-AS1 KLF13 IPO5 TRAK2 HSPA13 PIK3AP1 SHISA7 KCNN2 P2RX6 AKIRIN2 TLN2 KIF5A RBMS3 PSMA5 ERICH3 GLDN JAG1 PACRG
SPATS2L EOLA1 GLIPR2 ZSCAN18 GABRR1 PAX1 WTAP RAPGEF5 GNG12 MYO5A PRICKLE2 IGFBP4 SRSF7 GRIK2 MTCH2 DDX3X TET3 TMC7 ATXN7L3B SMARCC2 MTUS1 CELF2 RIMS3 SELENOS PSEN2
LUZP4 CLK4 MIER1 GOSR2 BEND4 G3BP2 KLHL3 ZC4H2 DDX3Y HOXC13 CXCL6 SZRD1 HBEGF MB21D2 E2F6 PDCD4 DPP4 SEMA3A BHLHE41 PRDM10 MYEF2 PPP1R9A C11orf97 PGP TMEM260
SPTSSA SMC1A MAT2A PPM1E HYCC1 TRPA1 CLOCK PTPN11 TMEM9B ZMYND8 SLC2A1 HYCC2 IL6R INPPL1 ADCYAP1R1 MAN1A1 TAOK1 DOCK3 MNS1 GSK3A ASB4 TEX38 LIPH CACNA1D WASF3
SOX11 TMPRSS11F SUSD6 SLC27A4 THUMPD3 SHC4 NAA50 EIF2S1 CHD7 VAPA SLC12A4 RPP14 LEMD2 SYTL5 LARP1B SUB1 NIPAL4 AKAP6 IPO7 AADACL3 MAPK14 DCAF12 GNS VASH2 STC2
PURB CLCN5 LONRF2 TLL1 KLHL28 EFR3A TLK1 TLR4 DSEL CNPPD1 TFEC SPIN1 PLEKHM3 INSR ARL4C TIMP2 SYT14 NR4A3 ZNF84 ARFGEF2 SBNO1 KIF5C LIN7C DNAJC3 PCLO
SELENON CERS6 TENT4B SLC2A13 HAPSTR1 VMA21 CYB5B C5orf24 EIF4EBP2 VPS53 VAPB RLIM TBC1D15 LINC03122 PHC3 FAM120C DCC SSH2 ZBTB38 CPEB3 SOX12 CTIF ZBTB47 APOLD1 KPNA1
TSPAN18 CYB561D1 CBX5 FAM169A SYNPO2

Link: http://www.targetscan.org/cgi-bin/targetscan/vert_70/targetscan.cgi?mirg=hsa-miR-3913-3p
